Gene list: PMC3606754 F3
Species: Homo sapiens
Database: Enrichr library PFOCR Pathways 2023
Study: PMC3606754
Set type: genes read from a pathway figure of a published paper
Resource: https://pfocr.wikipathways.org/

Genes (13):
IL13RA1 LCK IL4R FAS IL4 BCR CD40 JAK2 CCR3 PLCG1 STAT6 ITK LAT
